Organism: Homo sapiens
Source: ChEA3 tissue library, liver
Content: genes co-expressed with the factor in samples of this tissue

Co-expressed genes (300):
ZNF444 AKT2 FIZ1 IRF2BP1 EPN1 ZNF787 MBD3 FAAP100 DVL1 SLC2A4RG BTBD2 NR2F6 RFNG INO80B LRP3 MAP2K7 ZNF628 CRTC1 MAP3K11 POLRMT ZNF865 SLC38A10 MYH14 ERF CTDSP1
ZNF512B TSNARE1 RING1 MPND XAB2 TMUB1 TBC1D17 MIB2 PPP1R37 REXO1 SYMPK ZNF282 GTPBP6 FBRSL1 PHLDB3 SCAF1 DHX34 FGFRL1 PATZ1 OGFR PPP1R12C ZNF696 KIAA2013 RNPEPL1 FBXO31
CHST13 LRP5 CCDC106 CCDC61 RUSF1 BRF1 DHX16 ZNF579 SLC12A9 TSC2 WIZ MED16 ZNF358 CACTIN BICRA FAM222A TMEM150A PPP6R2 ZDHHC8 RETREG2 AMDHD2 MGRN1 CLASRP ZNF777 KLHDC3
TIGD5 SLC26A1 UBXN6 PAK4 SH2B1 PARP10 ZBTB42 GPS1 IGSF8 FZR1 CEBPA DUS1L IQSEC1 USF2 UCKL1 REPIN1 AGAP3 CHERP ADCK5 MTSS2 FRS3 TSSK6 SLC19A1 CIC RFX1
APH1A CPSF1 RXRB ZC3H3 CAPN15 SLC25A10 SLC66A2 MYPOP COL18A1 EGLN2 MEN1 FBXW4 ABHD8 BRAT1 ZNF768 SETD1A TMEM143 TOP1MT ZBTB7B SPHK2 SELENOO PSKH1 TMEM63B C8orf82 SCRIB
FN3K EMC10 E4F1 AKT1S1 ZFTRAF1 UPF1 AGFG2 TELO2 TNRC18 HEXD INO80E ABCD1 NFKBIL1 CTB-50L17.10 KLF15 EEFSEC STRN4 RAB11B FGFR4 RNF208 PFKL ALDH16A1 THEM6 BAG6 GPAA1
DNPEP CCDC97 PLA2G6 ANAPC2 HDAC10 ZNF513 GHDC CAMSAP3 HSF1 SUGP1 GAA ZBTB22 NGEF SMO SIX5 ATG9A PIK3R2 RBM42 CC2D1A SNAPC4 HDAC5 FAM3A LRRC45 SART1 RP11-514P8.6
KMT5C IRS1 ACSF2 ZNF837 MARK4 FASTK TJAP1 ZFPM1 MED25 GSDMD GPER1 GIGYF1 PCYT2 GRINA MLXIPL AARS2 VARS2 ZFP41 FPGS RAB40C DYRK1B APC2 C3orf22 CDC42EP4 INPP5E
CLPTM1 CNNM3 SH3GL1P3 MAU2 PTMS D2HGDH ATF6B MAP3K10 GSK3A SACK1H TAB1 HIRIP3 PPP6R1 OPLAH NAPRT INTS1 CLUH IRF3 VPS51 SGTA RPL28 CENPB BRD4 LMF2 FBXO46
TEPSIN CRY2 SPATA25 PPIL2 NCLN FOXP4 TOM1 TUT1 CCDC71 VPS37D STARD10 PUF60 CCHCR1 DNAJB2 NLRX1 TLX1 RTKN SH3BP5L CLDN15 CNOT3 AP5Z1 PHRF1 ZNF517 ZC3H4 DDX49
RGS12 HGH1 PLXNB1 TRMT2A FASN ASB16 U2AF2 SCNN1D TRMT61A MZT2B APOE RNF31 KLC4 ESPN APBA3 C19orf47 RNF187 TMEM115 DCAF15 PPP1R16A SHARPIN NOXA1 PDXP AP2A1 DOT1L
PTPN23 TRIM26 IMPDH1P6 SORBS3 WDR97 TYK2 ABTB2 OXER1 AGPAT3 PROC AMIGO3 FBXW5 ESRRA CTSZ PIAS4 CCER2 EFNA2 TMEM161A NOP53 PCED1A GLI4 CEP131 MBD6 RECQL5 USP19

Transcription factor: ZNF784 (zinc finger protein 784)
